# Congenital hypotrichosis milia

Organism: Homo sapiens
Source: Enrichr library Rare Diseases AutoRIF ARCHS4 Predictions
Set type: genes associated with a disease
Resource: https://amp.pharm.mssm.edu/geneshot/

Genes (200):
AGRN, TNS4, KRT6A, SLC7A5, KRT16, PYGB, CELSR1, SH2D5, RPS6KA4, ITGB4, KRT7, KCTD11, CNOT12, ANXA8L1, PNPLA6, HAS3, MMP14, SEMA3C, AREG, IGFL3, NRG1, ALS2CL, ZDHHC5, MYO1B, NFE2L1,
SERPINB5, JAG1, ITPR3, DST, ACTN4, OSMR, MINK1, CDCP1, LAMA5, SACK1B, GJB5, GPC1, DSG2, PLXNA1, CALML3, DSP, SEMA3F, ITGA3, PLXNB2, SLC2A9, CLDN1, IRF6, LAD1, MET, CAPN1,
PLEKHG5, LAMA3, MICAL2, ABCA12, ADGRF4, PTGFRN, FAT1, SERINC2, IL20RB, PRNP, ESYT1, TMBIM1, DAB2IP, C22orf23, KRT17P2, ARHGEF5, EPGN, CLTB, EPHA2, CD109, MICALL1, CCDC8, SLC35F3, FZD6, HTRA1,
TINAGL1, HR, MPRIP, SNX33, C1orf116, PTPRK, AMIGO2, RHOD, COL16A1, BMP1, SLK, MMP10, ADAM15, LPCAT2, IRX4, PPP1R13L, KLF5, PTHLH, CDH3, GJB3, LIMK2, LAMB3, ELMO3, DUSP7, TENM2,
PLEK2, PMEPA1, GPR87, AJUBA, GIPC1, MST1R, SHC1, SDC1, CAST, CLCA2, CEP170B, RAET1G, TBC1D2, S100A16, BCL9L, ANXA8, ARTN, FERMT1, PLEKHG3, EXT2, SPTBN5, KRT14, GJB2, IRS1, EVPL,
ITGA2, KLK5, KRT5, CAPN2, DCBLD1, FBLIM1, NDST1, PLCH2, SH3PXD2A, BNC1, LAMP1, JAG2, DSC3, CWH43, LRRC8A, F3, SACK1G, CBLC, PKP3, SEMA4B, PXN, SACK1H, TNFRSF21, FLII, GJB4,
LAMC2, SPINT1, KRT75, NECTIN1, CDH13, ITGB6, FGFBP1, INF2, COL7A1, TRIM29, ARSI, COL17A1, MYOF, LIMA1, ARHGEF4, ACTN1, AHNAK2, DSC2, KRT6B, SFN, LSR, IFFO2, MYH9, FAT2, PERP,
TGFA, BCAM, KRT17, APP, CPA4, PNLIPRP3, ITGA6, CERS3, TNRC18, SMTN, TACSTD2, TP63, DSG3, JUP, TMEM63B, NIBAN2, EFNB1, PIEZO1, GALNT3, SLC9A1, FLNB, S100A14, PKP1, CRYBG1, SEC14L2
